# LINC01491

Organism: Homo sapiens
Source: Enrichr library lncHUB lncRNA Co-Expression
Set type: genes whose expression correlates most with the named gene across public RNA-seq samples
Resource: https://amp.pharm.mssm.edu/lnchub/

Genes (100):
ABCA13, ABCC1, ABCC5, ACP7, ACTL6A, ADAM17, ADAM23, ADCY10, ADH7, AKR1C1, AKR1C2, AKR1C3, ALG3, ARTN, ATP11B, ATP1B3, ATP2B1, BLMH, CFAP251, CHST7, CLDN20, COA6, COCH, CYB5R2, CYP4F11,
CYP4F3, DCUN1D1, DHX35, DVL3, EDDM13, EIF2B5, EIF4G1, EIF5A2, FAM237A, FAM89A, FBXO27, FGFBP2, FXR1, GCLC, GCLM, GPI, GPRC5D, JOSD1, LRP12, LRRC4, LSG1, MAP3K13, MARK1, MCF2L2, ME1,
MFN1, MPP3, NFE2L2, NOBOX, NPL, OR10S1, PANX2, PARL, PCYT1A, PELI1, PGD, PKP1, PLD1, PSMD11, PSMD2, PTDSS1, RAET1L, RASSF9, RBM19, RFC4, RIT1, RNF168, SCN9A, SELENOI, SEMA6D,
SENP2, SGK1, SLC35G1, SLC3A2, SLC6A8, SLCO3A1, SOST, SOX2, SOX21, SPAST, SRXN1, TBCCD1, TMEM116, TMEM117, TMTC3, TP63, TRIM16, TRIM16L, TUFT1, ULBP1, USP39, VPS8, XXYLT1, YEATS2, ZNF639
